# HOXA9 (homeobox A9)

Organism: Homo sapiens
Source: ChEA3, GTEx co-expression library
Content: the 300 genes whose expression follows the factor's most closely across GTEx samples

Co-expressed genes (300):
HOXA-AS3, HOXA6, HOXA7, HOXA10-AS, CASZ1, HOXA10, ZNF703, DNMBP, CHP2, IDE, EEF2K, ACVR2A, PLA2G4F, SMPDL3A, GATA3, RORA, POU2F3, CDHR1, FBXO28, TMEM45A, CENPP, DEGS1, KRT1, TP63, VPS36,
HOXC13-AS, POF1B, TFAP2A, RPLP1, RTCB, ADGRF2P, AADACL2, COL17A1, PROKR1, DMKN, KRTDAP, TUFT1, KRT10, BARD1, LGALSL, CLEC2A, WFDC5, BPIFC, HS3ST6, MGME1, IL17RE, SERPINB7, ANO9, ETV3, FANCE,
HOXC11, LINC00640, TINCR, ABCA12, ANKRD35, THEM5, NIPAL4, DSG1, DSC1, KLC3, KRT80, LY6G6C, CDYL, ZNF16, TLCD3A, KLF4, LGALS7, ACAD9, GJB4, LIPM, BLMH, SDR9C7, NKPD1, LIPK, AHNAK2,
KCNK7, KRT77, LRIT2, SERPINA12, COL7A1, EN1, CA12, PREP, EDDM13, ACER1, RALBP1, DLX3, ZW10, CLDN1, CASP14, ADGRF4, NTF4, ELL3, HOXC-AS1, SLC35F2, TMEM131, EFNA4, EGFR, PERP, RNF227,
ALOXE3, BICD2, ALOX12B, DSC3, LRP4-AS1, PLA2G4E, PTPN14, IL20RA, FOXN1, SBSN, RDH12, PKP1, KLF5, SACK1B, CGB7, XG, VAV3, NR1D1, KLRF2, PARD6G, TGM5, TFAP2C, SNX21, CWH43, ATP6V1C2,
DLX5, GAL3ST4, IGFL3, LINC02247, HOXC10, PARD3, F2RL1, GJB3, GAN, HOXC9, SLC39A2, LYPD6B, CNOT2, VDR, KRT14, IFFO2, KLK5, WNT16, EFNA3, TRIM35, INAVA, IL20RB, TNFRSF19, SDR42E1, CYP27C1,
PSAPL1, GGT6, LAMB4, ZNF750, HOXC-AS2, EXPH5, SUFU, LINC01805, DSP, OVCH2, EXOSC7, INKA1, IGFL2, RNF39, RAPGEFL1, MYH14, ATP2C2, STK24, CDX4, SMAD5-AS1, CARD18, PLA2G2F, CTNNBIP1, LORICRIN, CYP4F22,
NECTIN4, BNIPL, CBLC, MLANA, JUP, EEF1G, KPLCE, NLRP10, AP4E1, CALML5, MID2, TRPM4, WDR70, LGALS3, CCL27, FHIP1A, ARID1B, GSDMA, SPTLC3, ZBTB7B, LDAF1, KLK7, MIDEAS, HR, IRF6,
SPTSSB, SERPINB5, WNT4, WNT3, CD207, IL37, FOXN3, SERPINB12, LONRF1, EIF3F, ASPRV1, TNS4, EPHB3, PIGC, CDSN, XKRX, UNC93A, SPPL3, FLG2, TYR, SP6, TRIM29, OR5P3, KIF16B, MAPKAPK5,
STAP2, PPP1R13L, FLG, ATP2C2-AS1, FARP2, ZNF440, PLA2G4E-AS1, EAPP, LDB1, DCT, LINC01254, GTF2F2, CAPNS2, UEVLD, NVL, STARD5, RPL29, KPRP, CD1A, TMEM117, TMPRSS13, SACK1G, GLI3, SACK1C, TMTC3,
LYPD5, ATP7A, PGLYRP4, AJUBA, CYP4F12, TTC39B, PPP1R14C, EFL1, UGT3A2, TRPV3, ZFP64, PNPLA1, ACVR1B, DCAF4, HOXA11, OR5P2, HOXC-AS3, C3orf52, NHEJ1, NPY4R, LCE2B, CERS3, NXN, BTF3, CARD14,
KLF8, INO80, RPS6KB2, SLC10A6, MAF, APPL2, VANGL2, GPNMB, TRAF3IP2, RPL27, HOXC6, SYT8, ABHD12B, PUM1, HELT, ZNF273, SMAD5, PTGS1, GALNT1, IRX3, NMNAT3, RPL10A, RDH13, MLIP-IT1, CTCF
